Relations of Homo sapiens TMEM128 in curated interaction databases, through Pathway Commons

TMEM128 interacts with ABCC4 (IntAct/BioGRID) [PMID 28514442, 33961781]; APOB (IntAct/BioGRID) [PMID 28514442, 33961781]; AQP6 (IntAct/BioGRID) [PMID 32296183]; ARL13B (IntAct/BioGRID) [PMID 32296183]; ARL6IP5 (IntAct/BioGRID) [PMID 28514442]; BCL2L13 (IntAct/BioGRID) [PMID 25416956]; BCS1L (IntAct/BioGRID) [PMID 28514442, 33961781]; BEST2 (IntAct/BioGRID) [PMID 32296183]; CD226 (BioGRID) [PMID 33961781]; CD40 (IntAct/BioGRID) [PMID 32296183]; CD47 (IntAct/BioGRID) [PMID 28514442]; CD53 (IntAct/BioGRID) [PMID 32296183]; CD79A (IntAct/BioGRID) [PMID 32296183]; CLDN5 (IntAct/BioGRID) [PMID 32296183]; CLDN7 (IntAct/BioGRID) [PMID 32296183]; CLN8 (BioGRID) [PMID 23142642]; CREB3L1 (BioGRID) [PMID 21516116]; CXCR4 (BioGRID) [PMID 33961781]; CYB561 (IntAct/BioGRID) [PMID 32296183]; CYBC1 (IntAct/BioGRID) [PMID 32296183]; ELOVL4 (IntAct/BioGRID) [PMID 32296183]; ERGIC3 (IntAct/BioGRID) [PMID 32296183]; FAM209A (IntAct/BioGRID) [PMID 32296183]; FUNDC2 (IntAct/BioGRID) [PMID 28514442]; GAD2 (IntAct/BioGRID) [PMID 32296183].
TMEM128 interacts with GJA1 (IntAct/BioGRID) [PMID 32296183]; GJA8 (IntAct/BioGRID) [PMID 32296183]; GJB5 (IntAct/BioGRID) [PMID 32296183]; GORAB (IntAct/BioGRID) [PMID 32296183]; GPR152 (IntAct/BioGRID) [PMID 32296183]; GPX8 (IntAct/BioGRID) [PMID 32296183]; GRB2 (IntAct/BioGRID) [PMID 25814554]; HDGFL3 (IntAct/BioGRID) [PMID 28514442]; HNF4A (BIND) [PMID 14988562]; HSD17B11 (IntAct/BioGRID) [PMID 32296183]; IER3IP1 (IntAct/BioGRID) [PMID 32296183]; IL3RA (IntAct/BioGRID) [PMID 32296183]; JAGN1 (IntAct/BioGRID) [PMID 32296183]; KCNJ10 (BioGRID) [PMID 33961781]; KCNK5 (IntAct/BioGRID) [PMID 32296183]; LEUTX (IntAct/BioGRID) [PMID 32296183]; LHFPL2 (IntAct/BioGRID) [PMID 32296183]; LHFPL5 (IntAct/BioGRID) [PMID 32296183]; LMNA (BioGRID) [PMID 24623722]; MAPK8IP2 (IntAct/BioGRID) [PMID 25814554]; MFF (IntAct/BioGRID) [PMID 32296183]; MFSD5 (IntAct/BioGRID) [PMID 32296183]; MRPS18B (IntAct/BioGRID) [PMID 32296183]; MTERF1 (IntAct/BioGRID) [PMID 32296183]; MTIF3 (IntAct/BioGRID) [PMID 32296183].
TMEM128 interacts with MUC1 (IntAct/BioGRID) [PMID 32296183]; PLSCR1 (IntAct/BioGRID) [PMID 28514442, 33961781]; RABAC1 (IntAct/BioGRID) [PMID 28514442, 33961781]; REEP4 (IntAct/BioGRID) [PMID 32296183]; REEP5 (IntAct/BioGRID) [PMID 28514442, 33961781]; REEP6 (IntAct/BioGRID) [PMID 28514442, 33961781]; RETREG3 (IntAct/BioGRID) [PMID 32296183]; RTN2 (IntAct/BioGRID) [PMID 28514442, 33961781]; RTN4 (IntAct/BioGRID) [PMID 28514442, 33961781]; SCN3B (IntAct/BioGRID) [PMID 32296183]; SEC11C (IntAct/BioGRID) [PMID 32296183]; SHISAL1 (IntAct/BioGRID) [PMID 32296183]; SLC10A6 (IntAct/BioGRID) [PMID 32296183]; SLC18A1 (IntAct/BioGRID) [PMID 32296183]; SLC1A3 (IntAct/BioGRID) [PMID 32296183]; SLC26A6 (IntAct/BioGRID) [PMID 32296183]; SLC34A2 (IntAct/BioGRID) [PMID 32296183]; SLC44A1 (IntAct/BioGRID) [PMID 28514442, 33961781]; SLC7A14 (IntAct/BioGRID) [PMID 32296183]; SMARCA1 (IntAct/BioGRID) [PMID 28514442]; SOAT1 (IntAct/BioGRID) [PMID 28514442]; SSMEM1 (IntAct/BioGRID) [PMID 32296183]; STX1A (IntAct/BioGRID) [PMID 32296183]; TM2D3 (IntAct/BioGRID) [PMID 28514442, 33961781]; TMEM106A (IntAct/BioGRID) [PMID 32296183].
TMEM128 interacts with TMEM208 (IntAct/BioGRID) [PMID 28514442]; TMEM237 (IntAct/BioGRID) [PMID 32296183]; TMEM45B (IntAct/BioGRID) [PMID 32296183]; TMEM52B (IntAct/BioGRID) [PMID 32296183]; TMEM80 (IntAct/BioGRID) [PMID 32296183]; TMPRSS2 (IntAct/BioGRID) [PMID 32296183]; TMX2 (IntAct/BioGRID) [PMID 32296183]; ZDHHC15 (IntAct/BioGRID) [PMID 32296183]; ZFYVE27 (IntAct/BioGRID) [PMID 32296183].